Organism: Homo sapiens
Source: CellMarker 2.0
Tissue: Spleen
Condition: normal

Marker genes (29):
- B3GAT1 (beta-1,3-glucuronyltransferase 1): reported as CD57; experiment (PMID 35173710)
- CCL4 (C-C motif chemokine ligand 4): experiment (PMID 34872616)
- CCL5 (C-C motif chemokine ligand 5): experiment (PMID 34872616)
- CCR7 (C-C motif chemokine receptor 7): experiment (PMID 32351704)
- CD160 (CD160 molecule): experiment (PMID 31892341)
- CD247 (CD247 molecule): experiment (PMID 34872616)
- CD69 (CD69 molecule): experiment (PMID 35173710)
- CD7 (CD7 molecule): experiment (PMID 34872616)
- CST7 (cystatin F): experiment (PMID 34872616)
- CX3CR1 (C-X3-C motif chemokine receptor 1): experiment (PMID 32351704, 35173710)
- CXCR3 (C-X-C motif chemokine receptor 3): experiment (PMID 32351704)
- CXCR5 (C-X-C motif chemokine receptor 5): experiment (PMID 32351704)
- CXCR6 (C-X-C motif chemokine receptor 6): experiment (PMID 32351704)
- FCGR3A (Fc gamma receptor IIIa): reported as CD16; experiment (PMID 31892341, 35173710)
- GNLY (granulysin): experiment (PMID 34872616)
- GZMB (granzyme B): experiment (PMID 34872616)
- GZMK (granzyme K): experiment (PMID 34872616)
- ITGA5 (integrin subunit alpha 5): reported as CD49e; experiment (PMID 35173710)
- KIR2DS1 (killer cell immunoglobulin like receptor, two Ig domains and short cytoplasmic tail 1): experiment (PMID 35173710)
- KLRC2 (killer cell lectin like receptor C2): reported as NKG2C; experiment (PMID 35173710)
- KLRD1 (killer cell lectin like receptor D1): reported as CD94; experiment (PMID 34872616, 35173710)
- KLRF1 (killer cell lectin like receptor F1): experiment (PMID 32351704, 34872616)
- KLRK1 (killer cell lectin like receptor K1): reported as NKG2D; experiment (PMID 35173710)
- NCAM1 (neural cell adhesion molecule 1): experiment (PMID 31892341, 32351704)
- NCR1 (natural cytotoxicity triggering receptor 1): experiment (PMID 35173710)
- NKG7 (natural killer cell granule protein 7): experiment (PMID 34872616)
- PRF1 (perforin 1): experiment (PMID 34872616)
- PTPRC (protein tyrosine phosphatase receptor type C): reported as CD45; review (PMID 33272899)
- SELL (selectin L): reported as CD62L; experiment (PMID 35173710)

Cell type: Natural killer cell, Spleen
Cell Ontology: CL:0000623
Papers: scRNA-seq assessment of the human lung, spleen, and esophagus tissue stability after cold preservation. Genome biology 2020 (PMID 31892341) | Single-cell RNA sequencing reveals the heterogeneity of liver-resident immune cells in human. Cell discovery 2020 (PMID 32351704) | Multidimensional molecular controls defining NK/ILC6 identity in cancers. Seminars in immunology 2020 (PMID 33272899) | geneBasis: an iterative approach for unsupervised selection of targeted gene panels from scRNA-seq. Genome biology 2021 (PMID 34872616) | Phenotypic and Functional Plasticity of CXCR6 + Peripheral Blood NK Cells. Frontiers in immunology 2022 (PMID 35173710)
